Gene set: PMC4263976-jpm-04-00282-s001.pdf-1-AXL AXL
Species: Homo sapiens
Database: Enrichr library Rummagene kinases
Study: PMC4263976
Set type: gene sets mined from supplementary tables of open-access papers
Resource: https://rummagene.com/

Genes (28):
- BASP1 (brain abundant membrane attached signal protein 1)
- BCAM (basal cell adhesion molecule (Lutheran blood group))
- BCAR1 (BCAR1 scaffold protein, Cas family member)
- BEGAIN (brain enriched guanylate kinase associated)
- BGN (biglycan)
- BIRC5 (baculoviral IAP repeat containing 5)
- BLVRB (biliverdin reductase B)
- BMP4 (bone morphogenetic protein 4)
- BMPR1B (bone morphogenetic protein receptor type 1B)
- C1QA (complement C1q A chain)
- C1QB (complement C1q B chain)
- CALD1 (caldesmon 1)
- CALU (calumenin)
- CAV1 (caveolin 1)
- CBS (cystathionine beta-synthase)
- CCDC80 (coiled-coil domain containing 80)
- CCNB1 (cyclin B1)
- CCT5 (chaperonin containing TCP1 subunit 5)
- CD276 (CD276 molecule)
- CD300E (CD300e molecule)
- CD300LB (CD300 molecule like family member b)
- CD63 (CD63 molecule)
- CD86 (CD86 molecule)
- CDA (cytidine deaminase)
- CDC20 (cell division cycle 20)
- CDC25A (cell division cycle 25A)
- CDC42EP1 (CDC42 effector protein 1)
- CDC6 (cell division cycle 6)
